Organism: Danio rerio
Source: Alliance of Genome Resources disease annotations
Evidence codes: IEA electronic annotation

Associated genes (7):
- adam8a (ADAM metallopeptidase domain 8a): marker via orthology, IEA based on ADAM8 (Hsa)
- adam8b (ADAM metallopeptidase domain 8b): marker via orthology, IEA based on ADAM8 (Hsa)
- ccl38.1 (chemokine (C-C motif) ligand 38, duplicate 1): marker via orthology, IEA based on CCL2 (Hsa)
- ccl38.6 (chemokine (C-C motif) ligand 38, duplicate 6): marker via orthology, IEA based on CCL2 (Hsa)
- ighd (immunoglobulin heavy constant delta): marker via orthology, IEA based on IGHE (Hsa)
- il10 (interleukin 10): marker via orthology, IEA based on IL10 (Hsa)
- il1fma (interleukin-1 family member A): marker via orthology, IEA based on IL1RN (Hsa)

Disease: pulmonary eosinophilia
A hypereosinophilic syndrome characterized by the accumulation of eosinophils in the lungs.
Identifier: DOID:9498
Synonyms: eosinophilic pneumonia; pulmonary eosinophilias; simple pulmonary eosinophilia; tropical eosinophilic pneumonia
Parent terms: is a lung disease; is a hypereosinophilic syndrome
